Gene set: HMMR
Species: Homo sapiens
Database: Enrichr library BioPlex 2017
Set type: proteins that physically interact with the named protein or belong to its complex
Resource: http://bioplex.hms.harvard.edu/

Genes (15):
- POTEC (POTE ankyrin domain family member C)
- NMD3 (NMD3 ribosome export adaptor)
- SACK1D (scaffolding CK1 anchoring protein D)
- CGNL1 (cingulin like 1)
- CSNK1D (casein kinase 1 delta)
- STX5 (syntaxin 5)
- IL17RE (interleukin 17 receptor E)
- SLX1A (structure-specific endonuclease subunit SLX1A)
- BACH1 (BTB domain and CNC homolog 1)
- CSNK1A1 (casein kinase 1 alpha 1)
- GMNN (geminin DNA replication inhibitor)
- WDFY1 (WD repeat and FYVE domain containing 1)
- POTEB (POTE ankyrin domain family member B)
- HMG20A (high mobility group 20A)
- CCDC40 (coiled-coil domain 40 molecular ruler complex subunit)
